Organism: Homo sapiens
Source: ChEA3 tissue library, liver
Content: genes co-expressed with the factor in samples of this tissue

Co-expressed genes (300):
PGBD1, ZNF263, NRF1, SF3B1, OSBPL3, POLG2, RPS7, INTS2, INTS4, RPL11, ZNF146, ZNF169, ANAPC7, BUD13, ERCC3, MTA2, ZSCAN26, RPL14, RPS6, RPL10A, STK36, SRSF1, CCT3, GNRH1, AC068134.10,
DNA2, CPSF3, RPS24, ZSCAN12, GTF3C3, KHDC4, ZKSCAN8P1, TIGD7, FANCG, RPL19, ZNF449, XRCC5, RBM3, HNRNPA1, RPS4X, SUPT7L, RPL4P5, AEN, RPS18, UBA2, DDX42, EIF3E, AP4M1, RANP4, NASP,
CUZD1, RPL6, LARS1, EIF3M, MSH5, IFT172, SRSF3, SUPT3H, DCAF16, CDC7, MMS19, ZFP62, SSB, PRR3, CPAP, VEZF1, PHF6, ZBTB26, PDCL, RPS3A, RPS20, AC011290.5, TARBP1, WDHD1, IQCB1,
FBXO45, RPL23, CCT6A, KIAA0753, RPS27A, BRD7, SFSWAP, EIF3D, TBC1D22B, PRPF40A, CTBP2, ANAPC1, FNBP1P1, PM20D2, POP1, DDX20, TPT1, UTP14A, RPS25, CEP95, DPY19L1P1, ZNF230, LDB1, STMN1, ZNF222,
HFM1, EEF1B2P3, RBL1, GPR3, E2F3, NKRF, RPL24, ZNF132, DHX15, TEX10, NOL8, CEP97, NUP42, EFCAB7, CCT4, RPS23, SMPD4, TRIT1, MGME1, HSPA8, FAM117B, FUBP1, WDCP, RPS17, ZKSCAN8,
TSR1, HMGN1, TBC1D20, DHX9, RPS3, DCTN5, PPWD1, RPSA, EIF4HP2, FXR1, PLAA, COL6A4P2, IFT80, GTF2E1, RNF144A, TIGD4, ZBTB12, UGGT1, GDF11, SRPK1, SENP6, RGS17, ZNF17, WDR35, VPS33A,
RP11-762H8.2, ETF1, RPS20P14, ARMC2, NAA40, DMTF1, ATG14, RBM22, EEF1G, NUCLEOLIN, HSP90AB1, IMPDH2, EIF3H, SF3B3, RPS8, ZNF207, SUPT16H, SNRPA, ZNF227, SLC25A14, XPO1, SNRNP40, TCERG1, INTS8, BLMH,
RP11-767N6.2, CLHC1, TTK, HAUS6, GMPS, KARS1, NUP93, POLR3A, RPL12, USP32P3, ZGRF1, ZNF530, MCM8, AKAP8, JRKL, RP11-490K7.4, CENPP, RPL9P8, DNTTIP2, RPL5, SLC25A12, PPP1R8, CDC25C, MTFR2, TFCP2,
RNF214, WDR73, CD2BP2, VIRMA, DSTYK, ZNF84, QARS, PRP4K, ZNF416, POLR2B, HMGXB3, RPS12, RAD54B, SMARCE1, RHOQP1, EXOSC10, RPL7AP10, ZNF783, ELOCP19, GOLGA6L9, ZNF256, CCDC14, TANC1, ZNF510, GMEB1,
GAS2L3, EIF3A, CSRNP2, RP4-635E18.9, CBX3, GALNT10, ZNF304, WDR75, ABCF2, MSH2, NPM3, S100PBP, VMA21, ZNF182, C6orf163, RIF1, RBBP4, RPL7, TSN, RP5-1056L3.3, PLCG1, HEATR6, KBTBD8, TAF4B, PCF11,
RPL7A, NEK11, DNAJC7, BAZ1B, PLK4, SYCP2L, MRE11, MKS1, AL365181.1, BLM, SGO2, EXOSC9, SNAPC3, RPS15A, MATR3, MARK3, BTN2A3P, ZSCAN16, CHEK1, ZNF473, CCDC74B, DYNC1I2, THAP12, PANK2, AC008914.1,
MND1, APTX, TRIP12, PCNX4, EZH1, EFTUD2, RPL13A, ZNHIT6, TMX2P1, GLMN, RPGRIP1L, ATXN7L2, ZNF175, RAVER2, VPS41, TCEA1P4, SINHCAF, SNX32, MSL1, RPL27A, SNX18P7, CEP89, SMARCAL1, U2SURP, GVQW1

Transcription factor: ZSCAN9 (zinc finger and SCAN domain containing 9)
